Disease: primary autosomal recessive microcephaly 13
Species: Homo sapiens
Database: Alliance of Genome Resources disease annotations
Description: A primary autosomal recessive microcephaly that has material basis in homozygous or compound heterozygous mutation in the CENPE gene on chromosome 4q24.
Identifier: DOID:0070283
Synonyms: CENPE-RELATED CONDITION; MCPH13
Parent terms: is a autosomal recessive primary microcephaly
Evidence codes: IAGP association of genotype and phenotype

Associated genes (1):
- CENPE (centromere protein E): implicated, IAGP
